Organism: Candidozyma auris
Source: Gene Ontology annotations
Aspect: cellular component
Evidence codes: IEA electronic annotation

Genes annotated directly (1):
- B9J08_002876: located in, IEA

GO term: central plaque of mitotic spindle pole body
One of three laminate structures that form the mitotic spindle pole body; the inner plaque is on the nuclear face of the spindle pole body.
Identifier: GO:0061493
Parent terms: is a central plaque of spindle pole body; part of mitotic spindle pole body
